Compounds and their targets, Probes & Drugs
Organism: Homo sapiens

PD224981: PTK2 (covalent)
PD224983: PTK2 (covalent)
PD224985: PTK2 (covalent)
PD224986: PTK2 (covalent)
PD224978: PTK2 (covalent; biochemical pActivity 6.97)
PD224982: PTK2 (covalent; biochemical pActivity 7.05)
PD224979: PTK2 (covalent; biochemical pActivity 7.11)
FAK-IN-2: PTK2 (covalent; biochemical pActivity 7.46)
PD224984: PTK2 (covalent; biochemical pActivity 7.47)
PD169837: PTK2 (covalent; biochemical pActivity 7.79; cellular pActivity 7.79)
PD169838: PTK2 (covalent; biochemical pActivity 8.26; cellular pActivity 8.26)
PD169836: PTK2 (covalent; biochemical pActivity 8.31; cellular pActivity 8.31)
PD169835: PTK2 (covalent; biochemical pActivity 8.34; cellular pActivity 8.34)
PD169839: PTK2 (covalent; biochemical pActivity 8.38; cellular pActivity 8.38)
PD169834: PTK2 (covalent; biochemical pActivity 8.43; cellular pActivity 8.43)
PD169840: PTK2 (covalent; biochemical pActivity 8.6; cellular pActivity 8.6)
PD169841: PTK2 (covalent; biochemical pActivity 9.12; cellular pActivity 9.12)
PD169842: PTK2 (covalent; biochemical pActivity 9.2; cellular pActivity 9.2)
PROTAC FAK degrader 1: PTK2 (degrader; biochemical pActivity 5.19; cellular pActivity 8.36); VHL (cellular pActivity 8.52)
BI-0319: PTK2 (degrader; biochemical pActivity 7.72; cellular pActivity 7.4)
CEP-37440: PTK2 (inhibitor, modulator; biochemical pActivity 8.7; cellular pActivity 7.1); ALK (inhibitor; biochemical pActivity 8.51; cellular pActivity 7.07; drug target); INSR (biochemical pActivity 7.19; cellular pActivity 5.7)
PMID23414845C30: PTK2 (inhibitor; biochemical pActivity 6.19; cellular pActivity 5.15)
Ifebemtinib: PTK2 (inhibitor; biochemical pActivity 9.0; drug target)
GSK2256098: PTK2 (inhibitor; biochemical pActivity 9.4; cellular pActivity 7.92; drug target)
PD169833: PTK2 (inhibitor; covalent; biochemical pActivity 9.43; cellular pActivity 9.43)
PF-4618433: PTK2B (biochemical pActivity 6.2; cellular pActivity 6.2)
PD218666: PTK2B (biochemical pActivity 6.68); PTK2 (biochemical pActivity 7.42)
PD218970: PTK2B (biochemical pActivity 6.72); PTK2 (biochemical pActivity 8.72)
PD218618: PTK2B (biochemical pActivity 7.3)
MS-553: PTK2B (biochemical pActivity 7.83); PRKCB (biochemical pActivity 7.83)
BSJ-04-175: PTK2B (cellular pActivity 6.53); PTK2 (biochemical pActivity 7.58; cellular pActivity 7.59)
PD218417: PTK6 (biochemical pActivity 5.72)
PD083408: PTK6 (biochemical pActivity 7.26); ABL1 (biochemical pActivity 6.18); SRC (cellular pActivity 9.22)
P21d hydrochloride: PTK6 (biochemical pActivity 7.52; cellular pActivity 7.28)
XMU-MP-2: PTK6 (inhibitor; biochemical pActivity 8.27; cellular pActivity 7.53)
Tilfrinib: PTK6 (inhibitor; biochemical pActivity 8.5)
JMS-053: PTP4A1 (biochemical pActivity 7.3); PTP4A3 (inhibitor; biochemical pActivity 7.7); PTP4A2 (biochemical pActivity 7.28)
Thienopyridone: PTP4A2 (biochemical pActivity 6.56); PTP4A1 (biochemical pActivity 6.76); PTP4A3 (biochemical pActivity 6.88)
PD228270: PTP4A3 (biochemical pActivity 5.52)
PRL-3 inhibitor: PTP4A3 (biochemical pActivity 6.05)
